BOVINOCIDIN
Homo sapiens, Probes & Drugs

Targets (7):
- BLM (BLM RecQ like helicase): biochemical pActivity 6.2
- CHRM1 (cholinergic receptor muscarinic 1): biochemical pActivity 7.2
- HBB (hemoglobin subunit beta): biochemical pActivity 4.9
- HIF1A (hypoxia inducible factor 1 subunit alpha): biochemical pActivity 4.6
- ICL: biochemical pActivity 4.29
- ICL1: biochemical pActivity 4.41
- LMNA (lamin A/C): biochemical pActivity 5.2
